Organism: Homo sapiens
Source: Gene Ontology annotations
Aspect: biological process
Evidence codes: IDA direct assay; IEA electronic annotation; IMP mutant phenotype; ISS sequence or structural similarity

Genes annotated directly (4):
- ARF4 (ARF GTPase 4): acts upstream of or within, IDA PMID:23050017
- CAMK2A (calcium/calmodulin dependent protein kinase II alpha): involved in, IMP PMID:28130356
- SRGAP2 (SLIT-ROBO Rho GTPase activating protein 2): involved in, IDA PMID:22559944
- SLC12A5 (solute carrier family 12 member 5): involved in, IDA PMID:24668262; IEA

Genes annotated directly: involved in, ISS; IEA (4):
EPHB1, IQSEC1, EPHB2, EPHB3

Further genes annotated to more specific terms (14):
ARC CDC42 CTNND2 DIP2A DLG4 DOCK10 DVL1 PAK3 PTEN SHANK1 SHANK3 WASL WNT7A ZNF365

GO term: dendritic spine development
The process whose specific outcome is the progression of the dendritic spine over time, from its formation to the mature structure. A dendritic spine is a protrusion from a dendrite and a specialized subcellular compartment involved in synaptic transmission.
Identifier: GO:0060996
Parent terms: is a anatomical structure development; part of dendrite development
Child terms with annotated genes: dendritic spine morphogenesis (17)
